Organism: Danio rerio
Source: Alliance of Genome Resources disease annotations
Evidence codes: IEA electronic annotation

Associated genes (7):
- drd4b (dopamine receptor D4b): implicated via orthology, IEA based on DRD4 (Hsa)
- drd4-rs (dopamine receptor D4 related sequence): implicated via orthology, IEA based on DRD4 (Hsa)
- chrnb3a (cholinergic receptor nicotinic beta 3 subunit a): implicated via orthology, IEA based on CHRNB3 (Hsa)
- oxtrb (oxytocin receptor b): implicated via orthology, IEA based on OXTR (Hsa)
- drd4a (dopamine receptor D4a): implicated via orthology, IEA based on DRD4 (Hsa)
- chrnb3b (cholinergic receptor nicotinic beta 3 subunit b): implicated via orthology, IEA based on CHRNB3 (Hsa)
- oxtra (oxytocin receptor a): implicated via orthology, IEA based on OXTR (Hsa)

Further genes annotated to more specific terms (6):
- tph1a (tryptophan hydroxylase 1 (tryptophan 5-monooxygenase) a)
- cacng8a (calcium voltage-gated channel auxiliary subunit gamma 8a)
- tph1b (tryptophan hydroxylase 1b)
- cacng8b (calcium voltage-gated channel auxiliary subunit gamma 8b)
- htr1b (5-hydroxytryptamine receptor 1B)
- abcb4 (ATP binding cassette subfamily B member 4)

Disease: personality disorder
A disease of mental health that involve long-term patterns of thoughts and behaviors that cause serious problems with relationships and work.
Identifier: DOID:1510
Synonyms: As If Personality; character disorder; Impulse Ridden Personality; Inadequate Personality; personality disorders
Parent terms: is a disease of mental health
Child terms with annotated genes: borderline personality disorder (2); antisocial personality disorder (7)
